Organism: Drosophila melanogaster
Source: Alliance of Genome Resources disease annotations
Evidence codes: IEA electronic annotation

Associated genes (10):
- Glut1 (Glucose transporter 1): implicated via orthology, IEA based on SLC2A1 (Hsa)
- cac (cacophony): implicated via orthology, IEA based on CACNA1A (Hsa)
- Hr3 (Hormone receptor 3): implicated via orthology, IEA based on RORB (Hsa)
- CG8916 (uncharacterized protein): implicated via orthology, IEA based on Gabra1 (Mmu)
- kcc (kazachoc): implicated via orthology, IEA based on SLC12A5 (Hsa)
- alphaSnap (alpha Soluble NSF attachment protein): implicated via orthology, IEA based on Napa (Rno)
- Ih (I[[h]] channel): implicated via orthology, IEA based on HCN4 (Hsa)
- slo (slowpoke): implicated via orthology, IEA based on KCNMA1 (Hsa)
- shi (shibire): implicated via orthology, IEA based on Dnm1 (Mmu)
- Ca-beta (Ca2+-channel-protein-beta-subunit): implicated via orthology, IEA based on CACNB4 (Hsa)

Further genes annotated to more specific terms (17):
- CG6893 (uncharacterized protein)
- Chd1 (Chromodomain-helicase-DNA-binding protein 1)
- Dic1 (Dicarboxylate carrier 1)
- Dic2 (Dicarboxylate carrier 2)
- Dic3 (Dicarboxylate carrier 3)
- Dic4 (Dicarboxylate carrier 4)
- Fmr1 (Fragile X messenger ribonucleoprotein 1)
- Gat (GABA transporter)
- para (paralytic)
- Rdl (Resistant to dieldrin)
- robo1 (roundabout 1)
- sky (skywalker)
- Syx1A (Syntaxin 1A)
- ValRS (Valyl-tRNA synthetase)
- ValRS-m (Valyl-tRNA synthetase, mitochondrial)
- VGAT (Vesicular GABA Transporter)
- zfh2 (Zn finger homeodomain 2)

Disease: Idiopathic Generalized Epilepsy
This s a type of epilepsy where seizures originate from both sides of the brain simultaneously, with no identifiable structural abnormality. It is characterized by generalized seizures, including absence, myoclonic, and generalized tonic-clonic seizures. IGE is often considered genetic, with a predisposition to seizures due to genetic factors.
Identifier: DOID:9009315
Synonyms: EIG; genetic generalized epilepsy; primary generalized epilepsy
Parent terms: is a generalized epilepsy
Child terms with annotated genes: generalized epilepsy with febrile seizures plus (6); myoclonic-atonic epilepsy (12); idiopathic generalized epilepsy 20 (1)
